# hepatocyte differentiation

Organism: Xenopus laevis
Source: Gene Ontology annotations
Aspect: biological process
Evidence codes: IEA electronic annotation

The process in which a relatively unspecialized cell acquires the specialized features of a hepatocyte. A hepatocyte is specialized epithelial cell that is organized into interconnected plates called lobules, and is the main structural component of the liver.

Genes annotated directly (1):
- prox1.L (prospero homeobox 1 L homeolog): acts upstream of or within, IEA

Identifier: GO:0070365
Synonyms: liver cell differentiation
Parent terms: is a epithelial cell differentiation; part of liver development
